# PMC5217378 F2

Organism: Homo sapiens
Source: Enrichr library PFOCR Pathways 2023
Set type: genes read from a pathway figure of a published paper
Resource: https://pfocr.wikipathways.org/

Genes (29):
- EMC4 (ER membrane protein complex subunit 4)
- ZNF407 (zinc finger protein 407)
- NAA38 (N-alpha-acetyltransferase 38, NatC auxiliary subunit)
- DOP1B (DOP1 leucine zipper like protein B)
- DMXL1 (Dmx like 1)
- SF3B5 (splicing factor 3b subunit 5)
- PRR12 (proline rich 12)
- ABRACL (ABRA C-terminal like)
- ZFP407
- HINT2 (histidine triad nucleotide binding protein 2)
- TSFM (Ts translation elongation factor, mitochondrial)
- NDUFC2 (NADH:ubiquinone oxidoreductase subunit C2)
- ADPGK (ADP dependent glucokinase)
- TMX4 (thioredoxin related transmembrane protein 4)
- CYRIA (CYFIP related Rac1 interactor A)
- NANS (N-acetylneuraminate synthase)
- GLOD4 (glyoxalase domain containing 4)
- TM9SF3 (transmembrane 9 superfamily member 3)
- COLGALT1 (collagen beta(1-O)galactosyltransferase 1)
- CNDP2 (carnosine dipeptidase 2)
- UBC (ubiquitin C)
- NOMO1 (NODAL modulator 1)
- GORASP2 (golgi reassembly stacking protein 2)
- NCLN (nicalin)
- VPS13D (vacuolar protein sorting 13 homolog D)
- MPST (mercaptopyruvate sulfurtransferase)
- TIMCC (TIM double twin CX3C motif chaperone)
- GSDMD (gasdermin D)
- TMED7 (transmembrane p24 trafficking protein 7)

Study: PMC5217378
